decreased telomerase RNA reverse transcriptase activity
Schizosaccharomyces pombe, PomBase single-locus phenotype annotations

A molecular function phenotype in which the observed rate of telomerase RNA reverse transcriptase activity is decreased.

Identifier: FYPO:0005540
Synonyms: reduced telomerase RNA reverse transcriptase activity
Parent terms: is a decreased catalytic activity; is a abnormal telomerase RNA reverse transcriptase activity

Genes whose perturbation gives this phenotype (3):
- pof8 (LARP7 family RNA-binding protein Pof8/Lar7): pof8-F2R (amino_acid_mutation, Not assayed or wild type, Enzyme assay data) PMID:33378677; pof8delta2-10 (partial_amino_acid_deletion, Not assayed or wild type, Enzyme assay data) PMID:33378677; pof8-L7R (amino_acid_mutation, Not assayed or wild type, Enzyme assay data) PMID:33378677; 1 more
- bmc1 (Bin3 family regulator): bmc1delta (deletion, Enzyme assay data) PMID:35277511
- ter1 (ncRNA): ter1-A1060U (nucleotide_mutation, Not assayed or wild type, Enzyme assay data) PMID:24793650; ter1-A1060C (nucleotide_mutation, Not assayed or wild type, Enzyme assay data) PMID:24793650; ter1-STEloop (nucleotide_mutation, Overexpression, Enzyme assay data) PMID:26305931; 1 more
